# fewer pharyngeal cells

Organism: Caenorhabditis elegans
Source: WormBase phenotype annotations

Animals contain fewer pharyngeal cells compared to control animals.  In C. elegans, pharyngeal cells are derived from MS-blastomere.

Genes whose perturbation gives this phenotype (2):
- pop-1 (Protein pop-1): (RNAi) WBPaper00035290
- unc-37 (Transcription factor unc-37): (RNAi) WBPaper00049689

Identifier: WBPhenotype:0001914
Parent terms: is a pharyngeal development variant; is a cell number decreased
